Organism: Caenorhabditis elegans
Source: Alliance of Genome Resources curated wild-type expression

Genes expressed here (2):
- egl-18 (Putative transcription factor egl-18): (Nematoda Life Stage, in situ reporter) PMID:11532911
- elt-6 (Transcription factor elt-6): (Nematoda Life Stage, in situ reporter) PMID:11532911

Structure: MSapapaa
embryonic cell
Identifier: WBbt:0005881
Parent terms: is a embryonic cell
